Organism: Homo sapiens
Source: Enrichr library lncHUB lncRNA Co-Expression
Set type: genes whose expression correlates most with the named gene across public RNA-seq samples
Resource: https://amp.pharm.mssm.edu/lnchub/

Genes (100):
- ZNF358 (zinc finger protein 358)
- ARIH2OS (ARIH2 opposite strand lncRNA)
- RNASEH2C (ribonuclease H2 subunit C)
- NDUFA13 (NADH:ubiquinone oxidoreductase subunit A13)
- MRPL55 (mitochondrial ribosomal protein L55)
- DPM3 (dolichyl-phosphate mannosyltransferase subunit 3, regulatory)
- MZT2B (mitotic spindle organizing protein 2B)
- EMC9 (ER membrane protein complex subunit 9)
- GFER (growth factor, augmenter of liver regeneration)
- VPS28 (VPS28 subunit of ESCRT-I)
- FKBP2 (FKBP prolyl isomerase 2)
- ARL6IP4 (ARF like GTPase 6 interacting protein 4)
- PAXX (PAXX non-homologous end joining factor)
- YJU2 (YJU2 splicing factor homolog)
- TRIR (telomerase RNA component interacting RNase)
- ANTKMT (adenine nucleotide translocase lysine methyltransferase)
- PEX39 (peroxisomal biogenesis factor 39)
- TSR3 (TSR3 ribosome maturation factor)
- AARSD1 (alanyl-tRNA synthetase domain containing 1)
- ZNF524 (zinc finger protein 524)
- PDZD7 (PDZ domain containing 7)
- ELOB (elongin B)
- PNKP (polynucleotide kinase 3'-phosphatase)
- DALRD3 (DALR anticodon binding domain containing 3)
- FAM174C (family with sequence similarity 174 member C)
- GADD45GIP1 (GADD45G interacting protein 1)
- FDX2 (ferredoxin 2)
- ZMAT5 (zinc finger matrin-type 5)
- RNASEK-C17orf49 (RNASEK-C17orf49 readthrough)
- MBLAC1 (metallo-beta-lactamase domain containing 1)
- METTL26 (methyltransferase like 26)
- MRPL23 (mitochondrial ribosomal protein L23)
- ZNF688 (zinc finger protein 688)
- SCAND1 (SCAN domain containing 1)
- TZMP1 (transition zone microprotein 1)
- CCDC107 (coiled-coil domain containing 107)
- TSSC4 (tumor suppressing subtransferable candidate 4)
- LENG1 (leukocyte receptor cluster member 1)
- BAD (BCL2 associated agonist of cell death)
- MRPL28 (mitochondrial ribosomal protein L28)
- HEXIM2 (HEXIM P-TEFb complex subunit 2)
- ZFAND2B (zinc finger AN1-type containing 2B)
- NDUFA11 (NADH:ubiquinone oxidoreductase subunit A11)
- ZNF205 (zinc finger protein 205)
- REX1BD (required for excision 1-B domain containing)
- USE1 (unconventional SNARE in the ER 1)
- SURF2 (surfeit 2)
- LAMTOR4 (late endosomal/lysosomal adaptor, MAPK and MTOR activator 4)
- BCL7C (BAF chromatin remodeling complex subunit BCL7C)
- SDHAF1 (succinate dehydrogenase complex assembly factor 1)
- NEIL1 (nei like DNA glycosylase 1)
- HDGFL2 (HDGF like 2)
- NDUFAF8 (NADH:ubiquinone oxidoreductase complex assembly factor 8)
- C19orf73 (chromosome 19 open reading frame 73)
- P2RY11 (purinergic receptor P2Y11)
- PET100 (PET100 cytochrome c oxidase chaperone)
- EDF1 (endothelial differentiation related factor 1)
- MRPL54 (mitochondrial ribosomal protein L54)
- MZT2A (mitotic spindle organizing protein 2A)
- MCRIP1 (MAPK regulated corepressor interacting protein 1)
- PTGES3L-AARSD1 (PTGES3L-AARSD1 readthrough)
- NAA38 (N-alpha-acetyltransferase 38, NatC auxiliary subunit)
- FBXL15 (F-box and leucine rich repeat protein 15)
- CCDC12 (coiled-coil domain containing 12)
- SPATA45 (spermatogenesis associated 45)
- UBXN1 (UBX domain protein 1)
- CLDND2 (claudin domain containing 2)
- MSRB2 (methionine sulfoxide reductase B2)
- CDPF1 (cysteine rich DPF motif domain containing 1)
- YBEY (ybeY metalloendoribonuclease)
- ETV2 (ETS variant transcription factor 2)
- NME3 (NME/NM23 nucleoside diphosphate kinase 3)
- OXLD1 (oxidoreductase like domain containing 1)
- ZNHIT1 (zinc finger HIT-type containing 1)
- DNLZ (DNL-type zinc finger)
- ENKD1 (enkurin domain containing 1)
- RNF25 (ring finger protein 25)
- ALKBH4 (alkB homolog 4, lysine demethylase)
- CUEDC2 (CUE domain containing 2)
- CCS (copper chaperone for superoxide dismutase)
- NENF (neudesin neurotrophic factor)
- BLOC1S1 (biogenesis of lysosomal organelles complex 1 subunit 1)
- NDUFA3 (NADH:ubiquinone oxidoreductase subunit A3)
- BRICD5 (BRICHOS domain containing 5)
- MICOS13 (mitochondrial contact site and cristae organizing system subunit 13)
- BACC1 (BPTF associated chromatin complex component 1)
- INAFM1 (InaF motif containing 1)
- SNRNP35 (small nuclear ribonucleoprotein U11/U12 subunit 35)
- ZNF444 (zinc finger protein 444)
- LIN37 (lin-37 DREAM MuvB core complex component)
- SGF29 (SAGA complex associated factor 29)
- NDUFB10 (NADH:ubiquinone oxidoreductase subunit B10)
- MRPL53 (mitochondrial ribosomal protein L53)
- LSMEM2 (leucine rich single-pass membrane protein 2)
- ATP5F1D (ATP synthase F1 subunit delta)
- SH2D7 (SH2 domain containing 7)
- POLR2J (RNA polymerase II subunit J)
- CHMP6 (charged multivesicular body protein 6)
- PMFBP1 (polyamine modulated factor 1 binding protein 1)
- WASHC1 (WASH complex subunit 1)

Set: AGBL5-AS1
